Organism: Homo sapiens
Source: Enrichr library Rummagene signatures
Set type: gene sets mined from supplementary tables of open-access papers
Resource: https://rummagene.com/

Labelled down (719):
KCNG2, ABCC3, DLG3, PDE4D, SLC68A1, GSTA5, CWH43, DNAH10, ALDH1A1, FAP, TMEM140, CFC1, TFF2, KBTBD3, RBBP7, BDKRB2, SYT8, KIF9, PATJ, HPGD, SPAG1, TBX4, NHS, MN1, CSGALNACT1,
ITPKA, PLBD2, PAPSS2, BRCA1, SFTPA1, CYP4A11, SFRP1, IP6K2, SPEF2, SATB1, RETREG1, FANCA, IGSF5, SKIC8, ITGB4, ANKRD6, CFAP65, IGLL1, TMEM243, TEKT4, RUNX2, GSTA2, CELF5, PTPRF, SPATA18,
GRM7, CHRNA6, CASZ1, FAM221A, ALPK1, POU3F3, B3GNT7, LRRN4, COL17A1, SLC6A15, ZFYVE1, UPK1B, SPEG, ASCL1, TRABD2B, CST3, TNXB, KCNIP4, GFM1, NMUR1, CDHR1, BCHE, ENPP6, NAV2, LSP1,
EXPH5, STX19, DNAH5, TAAR1, RNF145, ATP8B1, RHPN2, SSTR1, TERT, CHL1, LRRC56, NEK11, EVX2, TPST1, PDGFRA, LRP4, KCNK5, CYB561, DIXDC1, RHOBTB3, GPR146, CYP2D7, SGO1, DRP2, RIBC2,
SLC4A10, RAB11FIP4, SH3PXD2B, GALNT13, FSIP1, JCHAIN, IL1R1, USP3, ABCA12, CDH13, FAT3, DNAI1, RNF128, CCNJL, AK9, TMEM14C, SPTBN1, ARID5B, TRIM3, MTARC1, PAK5, ELFN1, FER1L6, GOLPH3L, NT5E,
MUC2, NTRK3, AREG, AGTPBP1, SIDT1, ANXA8, AK4, PTN, CNGB1, PLD5, LRGUK, CFAP91, TRPM6, FAM3B, AK4P3, PHTF1, GSTA3, CTXN1, XRRA1, TOGARAM2, PIGR, SHANK2, SIRPA, FSCN2, BNC1,
PRUNE2, TMEM67, UGT8, PSD, MAB21L2, DSP, BNC2, CSMD3, DRAM1, CNBP, CHRM2, RAB31, TOX, COL26A1, CDHR4, COQ2, CCDC149, LDLRAD1, CXADR, TEC, FRK, SAXO2, MAP3K8, BRWD3, CYP2D6,
TUBGCP3, DPP4, MAPKAPK5, UBLCP1, GLIS1, KCNH1, RP1, PLEK2, RASSF9, DRC12, TRHDE, GRHL2, CFAP43, PRMT8, PP2D1, CTNND2, CRB2, DCBLD2, OGN, DRC7, B3GALT5, C1S, MSLN, CYP4A22, VIT,
RYR2, SRL, NRIP3, DNAAF11, PCDH11X, WASF3, WHRN, RHPN1, MTMR7, FRMD3, CAPN8, TNNT3, ETFBKMT, CNTN4, APBA3, SPECC1, DSCAM, CEP162, MCOLN3, FMNL2, SHH, EFHC2, ERC1, DISP1, PEBP4,
GRB7, COMP, SHROOM3, BICC1, ADAMTSL3, NYAP2, SERPIND1, APMAP, HSF5, KRT5, CLCN4, C4A, VGLL2, SLC12A8, TNNT1, PAK6, DSG2, PHYHIP, WDFY3, TPM4, DNAJB6, KIF27, PSTK, CFC1B, GTF2F2,
ADD2, ESRP2, PLEKHA6, OTUD7A, GPRIN2, KDF1, NPTXR, EME2, TPTE, DNAH12, SPINT1, ABLIM2, STARD13, AUTS2, CEP128, UNC13B, KIF26B, GPR158, ADGRD1, NEO1, EPB41L4B, OBSCN, NBEA, SYNPO2, PHYHIPL,
NTRK2, AGTR1, CILP, SFMBT2, KIZ, MMEL1, TMEM14DP, EIF2AK3, PTPRK, GLI1, ARHGEF4, SLN, CCDC39, KCNF1, SFT2D2, PLEKHH2, ILDR1, SRRM4, EDN2, IQCH, GPATCH2, TACR3, SLC23A1, ASB2, POSTN,
B4GALNT3, MSI1, RFLNA, RNF180, LAMA2, ARFGEF3, ADAM28, ROR1, DOCK2, LAMP3, CDC42SE2, KCTD7, C1QTNF12, TTC39A, ZBTB40, SACK1F, BMP7, MAPK11, GSTA1, MMP23B, EXOC3L4, PIEZO2, PTPRQ, LPCAT1, TMEM229B,
ARHGAP10, NRG3, NOX3, PCSK4, TFAP2E, ZNF750, ESRRB, DEUP1, HPS5, KRT7, METTL4, MAP1B, C1QL4, PPIL6, GNAO1, CENPU, KIAA1671, MORN3, TCAP, ATP2C2, TRDN, RASSF6, CYP4V2, TNIP3, ADAMTSL1,
FAM81B, GALNT9, ADGB, TRPC4, ARF4, GLT1D1, CCDC141, ATP10B, IGLL5, CAPN5, CLMN, DCLRE1C, C6, TUFT1, IMPG2, RAP1GAP2, APOA5, NEXMIF, CCDC40, FOXJ1, LPAR3, KDELR3, CC2D2A, FREM3, NKX2-1,
SLC2A12, MLPH, ARHGEF3, MOG, CCDC34, ERICH6, FAM107A, TMEM132C, TTC21B, PRKAA2, CYB5R2, MOK, SOX6, IQUB, PLAG1, MACC1, LPAR2, HMGCS2, HYDIN, CDK5RAP1, MMP17, TOM1L1, ANXA8L1, CLCN1, TMEM14EP,
TPTE2, CFAP69, PAWR, EFHC1, MAPK15, CFAP57, SEMA3E, SPTLC3, NHSL1, DNAH1, CNGA4, MYO7A, GPX8, KCTD8, NEGR1, CCDC170, GRAMD1B, SAMD14, EHF, FOXP1, OSBPL10, ATP13A4, MAP7, TMEM108, TNFRSF13B,
PLAGL1, DZANK1, NPHP4, SLITRK4, SETMAR, DPT, DKK3, STK32C, CFAP206, CASQ2, RGS9, PTGFRN, CTDP1, PFKFB3, DPYSL3, TJP3, CRACDL, MFAP5, PGM5, ADGRB1, ART4, PLEKHG5, CLGN, FSD2, PNPLA8,
SHTN1, MARCO, DAGLA, PIM1, ADRA2A, SYT16, KMO, MYH7, ERBB3, THBS2, BUB1B-PAK6, TFCP2L1, HOMER2, RASEF, IRX2, DIO2, IFT54, CAP2, UNC5C, SLC39A10, KRT8, ADD3, MSTN, TDRD1, CLIC6,
SPAG17, SLC51A, TMEM167A, PDE1A, DRC10, UNC79, SFTPA2, DLG2, NOXA1, MYO5C, FGD4, TRIM24, SLC6A4, ESR1, ARHGEF5, GDF5, SCEL, TTC6, RHPN2P1, IGF2BP2, SLC19A3, RAB25, EEF1A2, PODN, DMTN,
CFAP58, BSPRY, SYT7, CGNL1, DNAH9, CRYBA1, INTU, FZD3, TMEM38B, KCNK1, TMOD1, SCN3B, VCAN, SHOX2, NRXN1, BBS12, PGBD5, GALNT3, NARF, SLC4A1, ACOT11, COL6A6, MLIP, TMEM184A, C4B,
CRISP2, ING2, PCYT1B, SACK1G, ERICH3, SYTL1, MYL3, SERTAD4, PFKM, STOML3, TEX30, IGSF10, COL14A1, KCNJ16, MYLK, FBXO25, MLF1, AGBL2, SELE, SATB2, SEMA4G, DRC11, PENK, ALPK3, IFT81,
TRIM59, BMP2, DCP1B, GPR20, DTNA, AR, MYZAP, PROM1, PAX2, SLC26A9, LPIN1, CCNO, FNDC1, SOX5, MYBPC1, FBXO48, GATA3, CDHR3, ZDHHC1, BCAS1, C4B_2, CCDC13, FHL2, GRAP2, TRPM3,
LYPD6, TMEM14B, ZFP92, RAB36, PDLIM3, ZFPM1, VNN1, CLRN3, FOXP2, KIAA1217, CYP3A5, TNFRSF11B, TMEM151B, JHY, MYOCD, TMEM98, LCA5, COL4A5, CDCP1, LRRIQ1, LACC1, KIF6, NUGGC, NAA38, TRIM54,
NPTX2, SPTBN5, SARM1, RSPH14, ZC2HC1C, MTCL3, GDPD2, CERKL, EMX2, ETS2, SAMD11, ABTB2, OSGEPL1, DMD, SSBP2, EVPL, PEX1, EPHB3, CREB3L1, NT5C3A, PLSCR5, SLC45A3, NAALADL2, CNTNAP2, FAM110B,
SEMA4B, OSBPL5, MUC13, HELLS, LAMB3, DDHD1, ADCY2, PPP4R2, NAT10, GCG, KCNJ4, PLEKHA2, SRCIN1, FBXL2, POLR2M, LIPG, PKP2, VWA3A, ALDH18A1, SH3RF1, WNT7B, ODAD2, TSPAN15, NCKAP5, CDON,
TBC1D9, SYTL5, SIX4, CFAP100, TSNAX, CFAP44, MAP3K13, MAST4, CFAP74, ERN1, FRAS1, UGT1A1, BAIAP2L1, PDZD7, AP1S3, ETV4, ASNS, FBN1, PTK2B, EZR, IL13RA1, KLF5, SPDEF, CHMP4C, HMCN1,
VIPR1, PRDM8, PCDH11Y, XYLB, EPHA10, STEAP3, SVOPL, TOPAZ1, CFAP45, CDS1, LIM2, HTR6, TNXA, TCERG1L, MYH11, CACNB2, SNPH, SACK1H, ITGA11, PASK, NELFCD, MAP3K21, COQ7, SALL1, TBC1D8,
DAW1, FHDC1, GRIN3B, VWC2L, ANK1, STOX2, CCDC17, TRAK1, ARHGEF10, ACTN2, ABI3BP, CFAP99, GCOM1, FLNA, SPTBN2, EPB41L5, ATRNL1, THSD4, CYP11A1

Gene set: PMC7892974-Table 6.XLSX-Down F-AF Vs L-AF-Unnamed 7
Study: PMC7892974
